efl-1 (E2F/DP family winged-helix DNA-binding domain-containing protein) (part 1 of 2)
Caenorhabditis elegans, UniBind robust binding sites

Method: ChIP-seq peaks with a well-placed motif match, within 500 bases of a transcription start site

Genes with a site, most supported first (5946):
imb-3, chaf-2, Y71G12B.30, dot-1.1, cdt-1, spg-7, lpd-3, Y47G6A.3, vha-16, let-391, T10E9.2, ppfr-2, C30F12.2, F02E9.1, tin-13, F29D10.6, F29D10.7, lipt-1, pash-1, ego-2, Y53H1C.3, phm-2, T26E3.4, tba-2, vps-28,
F48A11.4, dnsn-1, C24H12.4, Y59C2A.2, gbas-1, F22E5.9, rpn-11, tbck-1, fbxb-88, smc-5, 21ur-11529, efr-3, cyn-10, usp28, gei-14, slc-25A32, wee-1.3, 21ur-12807, npp-19, let-858, npp-3, top-2, mcm-2, mes-2, smg-8,
Y53F4B.9, Y53F4B.11, K02F3.2, rab-18, kbp-4, snf-6, mtg-1, ppm-1.D, Y54F10BM.13, Y71H2AM.3, gsr-1, madf-8, wht-3, C27F2.9, C27F2.12, mel-32, cmtr-2, isw-1, ZK418.5, pfd-5, C29E4.12, prx-19, rnr-1, ran-1, dkc-1,
K01G5.11, K01G5.12, Y48A6B.3, fipr-17, elb-1, Y41C4A.11, pqn-80, rcat-1, Y104H12D.2, ddx-46, F53H1.4, Y94H6A.3, cdc-73, W03F8.4, fan-1, cogc-2, mes-6, npp-23, idh-1, ZK795.2, ZK795.3, T23F6.3, rbd-1, prcc-1, C39E9.12,
linc-60, fcd-2, eelo-2, rif-1.1, trm-2A, ttc-37, penr-1, zhit-1, syf-3, hcp-1, hpo-9, hyls-1, isy-1, act-2, T04C12.18, T04C12.23, T04C12.24, T04C12.28, pafo-1, npp-22, tomm-20, hsp-90, C47E8.4, E01B7.2, slr-2,
Y39B6A.43, F16B12.6, pif-1, rec-1, Y34D9A.3, smo-1, trpp-10, Y71G12A.4, mcm-4, Y39G10AR.32, pid-3, spe-47, Y23H5A.9, dnj-28, supr-1, nol-58, zip-4, crn-1, sld-2, cmt-1, hcp-6, let-630, dhs-1, lin-35, vps-51,
rnf-1, ints-1, ima-2, knl-2, bub-1, T28F4.4, capg-1, ctf-8, T22C1.5, aspm-1, dao-5, sut-6, sri-5, F22G12.4, snr-2, W08E3.4, pole-1, mrpl-28, scc-2, C03H5.3, btb-4, F54D10.5, F35D11.4, dnj-9, mrps-16,
fzy-1, F12A10.8, R12C12.8, F13H8.2, utp-20, sod-1, mdt-22, clpp-1, cdc-48.1, mix-1, R06F6.12, metr-1, nasp-1, C09H10.20, F40F8.11, C47G2.3, Y17G7B.18, tag-281, btf-1, csc-1, fbxc-23, bub-3, Y54G9A.7, lem-2, lin-7,
elof-1, Y54G11A.17, unc-45, smr-1, orc-3, rps-15A, polh-1, gcn-1, cic-1, rpl-3, cku-80, R07E5.7, smc-4, F35G12.7, emb-5, fbxl-2, arx-6, tost-1, C35D10.18, rpb-8, set-2, mog-3, thoc-5, skpt-1, gcna-1,
ubc-18, R01H2.8, spot-1, B0361.11, plk-1, C14B9.15, F10E9.11, gpr-2, rgr-1, pir-2, ubc-7, div-1, tasp-1, sup-35, Y48A6C.4, Y66D12A.10, mrt-2, pph-4.2, rsp-3, spin-4, mrg-1, spcs-2, pqbp-1.1, mrpl-55, F56B3.3,
mrpl-2, Y55F3BR.1, Y55F3AR.2, cct-8, Y55F3AR.4, mdf-2, nduv-3, Y69A2AR.1, slmp-1, pcn-1, sars-2, rpl-7A, set-21, Y24D9A.9, htz-1, wapl-1, ndua-5, col-2, ndc-80, 21ur-14295, skih-2, M117.3, gex-3, picd-1, T10B5.3,
knl-3, F53E10.6, W02H5.11, W02H5.19, mcm-7, rft-2, mys-1, clic-1, vars-1, mdf-1, sec-61.G, pptr-2, C13G3.6, C13G3.8, srh-16, srpa-68, rpl-28, mrpl-49, T07F10.3, nasp-2, unc-61, fib-1, mut-15, haf-3, F57A10.2,
vps-4, ubxn-1, tipn-1, sep-1, nefr-1, pcaf-1, ric-19, pmlr-1, melo-2, F57C9.4, tyms-1, mrpl-47, T23H2.3, pqn-21, K02F2.11, hasp-1, sec-12, dut-1, rsl-24D1, cox-5B, ndk-1, cert-1, abhd-11.2, nsph-1.2, E03H4.8,
E03H4.9, smu-1, W09C5.1, rps-20, ekl-4, dnj-12, mtx-1, F33H2.3, unc-85, agt-2, col-38, rpl-5, F54C9.15, F54C9.16, F54C9.17, T21B10.4, set-17, R05H5.3, dph-2, C09G5.7, nduf-11, pigm-1, B0491.6, VW02B12L.2, npp-5,
mir-2207, dna-2, patr-1, cox-10, Y38E10A.30, Y38E10A.33, spig-16, romo-1, Y54G9A.5, mcd-1, bop-1, usp-14, rpl-37.1, cox-6B, Y71H2AM.20, ccdc-47, snpc-3.4, cct-5, F25F2.1, rps-12, ska-3, F54E7.10, him-10, polq-1, F01F1.3,
F01F1.11, T26A5.10, rpl-35, npp-15, C29E4.13, let-754, C29E4.15, prp-8, rha-2, gpr-1, polk-1, ZK643.2, ZK643.5, Y47D3A.1, pola-1, gly-9, Y111B2A.25, pig-1, Y55F3BR.6, C49A9.10, exos-2, cest-5.1, C01B10.9, C01B10.46, ruvb-2,
F45E4.6, rsp-6, C26B2.7, acdh-13, mesp-1, aly-2, rpb-12, daf-15, F56D5.4, C24F3.2, C24F3.7, orc-5, M117.12, marb-1, F35G2.3, Y45F10D.7, sas-6, nspg-9, dld-1, LLC1.120, Y57G11C.3, mrps-7, arid-1, chk-1, spe-39,
spn-4, atl-1, hcp-2, cash-1, lig-1, C29A12.1, sas-5, bir-1, linc-153, kup-1, pold-1, mcm-3, nssp-71, aipl-1, F13A7.14, tol-1, sop-3, cdk-2, aars-2, eif-3.H, C41D11.3, viln-1, cdc-7, san-1, ZC328.5,
mec-6, C37A2.8, T02E1.2, pabp-2, vps-72, cel-1, npp-14, eif-3.C, clec-87, rsa-1, F25H2.4, pas-5, kbp-5, ndua-13, ints-4, W09G3.6, W04A8.1, apg-1, tcab-1, B0432.10, Y110A2AR.1, ncap-1, tofu-6, nfi-1, snpc-1.1,
spdl-1, lin-5, cct-1, mig-5, hel-1, ect-2, Y81G3A.1, gcn-2, hpr-17, F32A11.1, men-1, kbp-3, C13B4.1, eif-3.B, rbm-28, pole-4, nsun-5, metl-2, brc-1, W03A5.2, Y32H12A.8, F56D2.2, mdh-2, F20H11.4, hmgr-1,
eco-1, cyk-7, knl-1, sdz-1, vps-33.1, lin-9, mrpl-44, mccc-2, cls-3, usp-46, mcm-6, R10E11.9, rib-2, tbb-1, smc-3, mib-1, Y66D12A.7, sls-2.8, tim-1, Y75B8A.23, Y75B8A.49, ani-1, exo-1, lep-2, Y41D4A.4,
Y41D4A.6, hrpu-2, Y69A2AR.28, 21ur-13177, W08E12.7, ubc-9, Y4C6B.1, Y4C6B.99, H35B03.2, bli-6, hrpf-2, nol-10, cec-5, czw-1, spr-2, mppb-1, sna-2, rad-51, F19B6.1, lin-54, rpl-12, ntl-11, snx-13, snr-1, ife-3,
sti-1, anr-58, zig-11, thum-1, hsp-6, C37H5.5, C37H5.15, C37H5.16, acl-6, lrpr-1, mre-11, wdr-5.3, bir-2, nuaf-1, rfc-1, Y32B12B.2, atm-1, F56C11.3, icd-2, F37F2.2, F37F2.4, icp-1, Y39G10AR.9, pop-1, W10C8.14,
jmjc-1, mrrf-1, imb-1, mfsd-13.1, cye-1, F13G3.10, C26C6.13, C26C6.14, T25G3.3, rps-15, F36A2.9, eef-2, clsp-1, hsr-9, rps-19, ciao-1, scpr-1, gpap-1, uev-1, gldr-2, Y25C1A.8, col-71, Y49F6B.2, R05F9.9, toe-2,
emb-27, rrf-3, szy-20, dnj-23, 21ur-13301, ufd-3, atad-3, C07E3.9, cdl-1, F43G6.3, F43G6.16, Y39G8B.2, hpo-29, nemp-1, Y119D3B.12, mrpl-45, W04B5.3, W04B5.5, 21ur-12499, apb-1, swsn-3, npp-9, F59A2.5, rcq-5, wdr-60,
C27F2.10, mrpl-58, madf-11, C05D2.14, T04C9.8, eftu-2, kbp-1, cra-1, gsp-2, ZK757.7, umps-1, Y75B8A.18, Y75B8A.19, klp-19, slc-36.1, hip-1, lem-4, C09E9.1, Y77E11A.7, cpsf-1, Y38F2AL.8, Y38F2AL.10, Y38F2AL.12, M01H9.3, ZK829.7,
Y73F8A.26, 21ur-252, Y65A5A.2, rom-4, sqv-6, rga-4, D1065.8, F09G2.2, attf-2, F09G2.14, plrg-1, rpt-1, capg-2, tsfm-1, F28C1.1, F28C1.12, cept-2, cyn-1, cyn-3, pus-1, ctps-1, efl-1, ints-5, mrps-35, sws-1,
Y39B6A.13, Y39B6A.74, fce-2, F48F5.8, klp-13, taf-4, acs-13, Y65B4BL.6, gap-3, Y54E10BR.2, rpb-7, atp-3, F27C1.2, F27C1.16, F27C1.17, rps-17, rbg-2, T22C1.12, spd-2, F32H2.10, rsr-1, timm-23, eif-2Bbeta, Y47H9C.8, R09B3.6,
pri-2, trm-61A, cox-4, W09C5.9, F26G1.1, phb-2, dbt-1, pch-2, stc-1, T26C5.3, eif-2A, gskl-1, C47G2.4, C47G2.6, rpb-11, nurf-1, mir-5595, exl-1, Y46E12BL.2, ppm-1.G, dagl-2, H14E04.2, rps-27A, H06I04.9, cri-3,
evl-18, hach-1, nmad-1, tofu-7, ggtb-1, pot-1, K04G7.1, syf-2, F44E2.9, pri-1, F58A4.6, sqv-3, vha-1, mev-1, jmjd-4, hat-1, dhs-11, orc-1, Y39A1A.21, Y39A1A.22, rsa-2, pph-4.1, Y75B8A.31, K11H12.8, npp-8,
F52C12.2, M70.5, 21ur-15059, nprt-1, Y54G2A.58, dib-1, Y37E11AL.3, taf-6.2, F55F10.1, M01H9.6, rpl-18A, Y17G9B.5, swsn-6, perm-3, ZK616.62, 21ur-15446, dnj-11, F38A5.2, gtbp-1, K08F4.3, K08F4.14, rps-5, mbf-1, nse-4, rpl-18,
21ur-4052, 21ur-2596, 21ur-6245, ldp-1, pid-5, F44E7.4, F44E7.17, spas-1, F25D1.10, F25D1.11, mir-61, mir-250, F55A11.4, bmk-1, Y39B6A.37, reps-1, F53F8.5, F53F8.6, W04C9.2, W04C9.6, linc-131, emr-1, ttc-5, rpb-10, inx-22,
Y47G6A.25, hcp-4, cdc-6, acin-1, spd-5, hrpk-1, bag-1, cyc-1, pas-4, rpb-3, C36B1.16, cids-2, klp-16, smn-1, mir-4932, lin-53, nra-2, vps-25, Y87G2A.1, Y87G2A.18, mir-1824, maea-1, W09G3.8, mir-2218.1, vig-1,
21ur-13751, pinn-1, ify-1, rpl-22, zyg-1, sam-4, F59E12.14, F59E12.17, ran-5, R12C12.6, R12C12.13, blos-4, ZK1127.5, tcer-1, skr-17, cki-2, taap-1, lips-15, imb-2, F26H11.4, snt-2, Y67D2.5, pqn-41, B0524.6, H06I04.3,
metl-6, nit-1, C03C10.7, wip-1, C45G9.2, C45G9.11, B0336.14, B0336.15, B0336.16, Y37B11A.3, cyk-3, npp-10, baf-1, clu-1, prp-40, F58A4.2, mrpl-12, ubq-2, frg-1, ant-1.1, Y55F3BL.6, rbm-39, manf-1, nbet-1, Y59E9AL.36,
paqr-1, H34C03.18, nrde-4, F20D12.12, F21D5.7, mtr-4, mir-4934, lex-1, prmt-9, JC8.7, Y67H2A.2, micu-1, hrpu-1, lhgd-1, Y45G12B.2, pqn-51, K11D12.14, aps-1, rpt-2, F29G9.10, gad-1, erfa-1, Y57E12AL.1, Y57E12AL.6, drap-1,
lpd-9, erh-1, eef-1G, ctf-4, snr-4, C52E4.8, C52E4.14, C51F7.3, C51F7.4, R186.8, tag-65, ccz-1, trm-1, ints-2, rpl-38, lsm-5, ceh-39, T26C11.10, K10B3.5, C49F5.6, sdc-1, rcor-1, rnp-8, npp-13, cdk-7,
rpl-41.2, hpo-32, fbxa-145, F48C1.6, F55F8.3, npp-7, unc-40, ZK484.6, T22C1.1, sin-3, lem-3, rae-1, ska-1, Y106G6H.16, atp-1, mcrs-1, 21ur-12279, pfd-3, T06G6.13, T06G6.14, T06G6.15, uba-2, taf-6.1, F09E5.9, set-4,
ssup-72, ubh-4, algn-6, ufd-2, iff-2, C18E9.5, rpl-32, dpl-1, nuo-1, rpl-36A, C09H10.11, C09H10.13, rsp-1, rsp-2, lin-38, Y54G11A.2, attf-3, Y22D7AL.10, Y48G9A.7, linc-143, C34C12.8, K10D2.5, ddx-23, yju-2, lin-36,
F44B9.11, pdhk-2, athp-1, Y56A3A.31, cpf-2, dph-7, cyk-4, pdr-1, rpl-15, pbs-1, K08D12.3, eri-5, ubxn-2, vha-8, C17H12.2, C17H12.33, ZC477.3, rde-8, mrpl-1, emc-6, mrps-24, fem-3, C01F6.14, 21ur-9078, swsn-4,
sec-31, mdt-9, Y62E10A.20, Y62E10A.23, Y41E3.459, tsr-2, gly-7, T10B5.4, cct-7, T10B5.13, Y32G9A.2, Y32G9A.13, rpl-39, fau-1, C26F1.13, C26F1.14, air-1, cogc-6, sel-9, F07C3.11, try-5, K07B1.7, E02C12.12, F32D8.5, F32D8.14,
slrp-1, zipt-9, algn-13, R10D12.13, C01G10.7, ahsa-1, F28F8.9, phf-14, tag-52, psf-3, Y65B4A.8, pcyt-2.1, nxt-1, vbh-1, mrpl-17, azin-1, gclm-1, ndx-7, rpl-4, B0041.8, ubl-5, dad-1, tre-1, F57B10.17, swsn-9,
F27D4.4, F27D4.7, nsf-1, slc-25A42, cfim-1, epg-8, eif-3.E, dhhc-7, pcmd-1, C15C6.3, T27F6.6, rpr-1, cyn-15, nyn-2, W04A8.6, alg-2, T07D3.12, F52C6.13, Y49F6B.9, Y14H12B.1, eas-1, ndx-6, mdt-26, ift-43, linc-27,
lst-6, lst-5, cyn-4, copz-1, sdhd-1, ilkp-1, smc-6, trr-1, C47D12.2, W03C9.5, Y17G7B.25, Y38E10A.t1, Y38E10A.31, vps-2, tiar-2, pvf-1, mir-229, mcm-5, mrps-18C, rpn-6.1, mir-2213, ndus-8, sap-140, C07H6.9, aco-2,
eef-1B.1, F54H12.9, F44E2.7, eif-2Balpha, sas-7, ecps-1, ung-1, cox-5A, Y39E4B.10, nud-1, set-16, drr-2, rml-1, nog-1, T07A9.15, ech-5, F56B3.11, mak-2, vha-11, Y38F2AL.11, mca-3, Y67D8C.15, smgl-2, sar-1, eif-1.A,
tin-9.1, rpc-1, rod-1, hcf-1, swd-2.2, C33H5.13, enpl-1, imp-2, cpt-2, pold-2, rps-11, eri-12, cox-11, eef-1B.2, fdx-2, B0348.10, F59A7.8, F54D11.4, Y61A9LA.10, F39G3.3, T19H12.2, pas-6, mrck-1, F31F7.5, F31F7.6,
F31F7.8, hpo-8, T15B7.15, uvs-1, dnj-22, natc-1, vps-60, tos-1, ztf-7, F46B6.15, sluh-7, ima-1, dvc-1, mes-4, cav-2, micu-3, K08F9.4, Y43F8C.22, Y73B3A.4, ile-2, trap-2, ppk-3, xpo-2, nol-14, Y65B4BL.7,
F47G6.t1, F47G6.6, Y37E3.20, Y37E3.29, eif-3.I, abtm-1, Y47G6A.34, npp-11, syf-1, T03F1.12, M04F3.5, rpl-19, 21ur-12380, klp-15, ctnb-1, C06A5.3, simr-1, cebp-2, kin-14, pfd-6, ncbp-2, D2005.3, D2005.4, 21ur-12756, pbs-7,
F39H11.1, rbm-12, Y106G6D.5, mus-101, F58D5.12, M01E5.4, sls-2.9, M01E5.t1, M01E5.8, hmg-6, F47G4.9, tfg-1, tdpt-1, C37A5.7, C37A5.12, metl-17, rpt-4, nfyc-1, W08F4.3, cdc-37, eri-3, Y51H7C.7, Y51H7BM.2, fbxc-19, smu-2,
Y14H12B.2, sco-1, rpn-5, scc-1, citk-2, F58F12.1, rsp-5, snr-3, T14B4.3, fust-1, rpa-1, lir-2, T24H10.1, Y53C12A.3, nos-3, Y53C12B.1, rpn-9, B0491.t1, B0491.t2, sup-6, F58G1.11, F58G1.12, Y48C3A.20, Y48C3A.25, gei-4,
Y39A3CL.7, ddp-1, Y54F10AL.1, tif-1A, C36E8.11, C16C10.4, rnf-121, hrde-1, C16C10.13, R10E4.1, sftb-1, evl-14, nifk-1, F26F4.14, F54D8.6, aldo-2, eef-1A.1, rfc-4, mir-5549, cpg-2, dnj-10, famh-136, taf-11.3, urm-1, sip-1,
sly-1, F43D9.8, pde-12, teg-1, mcm-10, npp-16, ndab-1, Y56A3A.7, rbm-7, F56A8.3, intk-1, ears-2, uncp-18, atg-3, F52C12.6, ulp-3, Y38F2AR.14, Y94H6A.5, Y54G2A.12, vha-19, T08B6.64, F41H10.4, hda-6, 21ur-11261, rpn-1,
ribo-1, T22D1.19, sgo-1, arp-11, gon-4, F22B3.16, F22B3.17, rpl-34, ppm-1.H, 21ur-13227, rps-18, sec-61.A, uaf-2, cul-3, phf-10, Y50D4A.5, pygl-1, Y45G5AM.7, coh-4, dnj-19, nhr-47, C24G6.10, C24G6.12, cwf-19L1, C50E3.5,
F19F10.11, srr-10, C08D8.3, C08D8.6, symk-1, F25G6.9, aagr-3, K07C5.13, duo-1, usip-1, R04F11.2, R04F11.5, noca-1, rike-1, Y75B12B.11, Y75B12B.12, T06E6.1, emb-4, F26F2.7, Y44A6C.4, zfp-3, puf-9, W06B11.7, W06B11.9, M02D8.3,
unc-84, R119.1, Y92H12BR.2, Y92H12BR.3, egl-30, rnp-6, rde-10, egg-4, let-504, srrt-1, ubr-4, ssb-1, kin-35, pas-3, use-1, erm-1, mff-2, nuo-2, VF15C11L.1, lin-61, sod-2, lotr-1, zhp-2, F36A2.7, spt-16,
impt-1, Y52B11A.3, rrf-2, C15C6.t1, C15C6.5, pars-2, mter-4, Y48G10A.2, rpl-31, sac-2, K05C4.2, sur-2, D1069.3, nsun-1, W07E6.5, prp-21, F29A7.6, dnc-3, ntl-2.1, pbs-3, C04G6.12, daz-1, hgap-2, T21B10.3, C05C10.5,
C05C10.7, gpd-1, pro-1, R06F6.8, M106.6, cap-2, gmps-1, lsm-1, rps-9, T06D8.9, metl-1, ngat-1, dnj-13, F54D5.18, F54D5.22, W03C9.9, W03C9.1, sop-2, Y38E10A.22, wago-4, F58G1.2, tbc-14, E01G4.7, F01D5.12, F01D5.14,
K10H10.11, K10H10.14, cmtr-1, Y53F4B.47, orai-1, tufm-1, phf-15, C14B1.7, F26A1.1, srpr-2.2, R144.16, F52C9.t1, F52C9.10, par-3, inf-1, 21ur-13014, panl-2, F31E3.9, F31E3.10, cup-5, F10E9.5, F10E9.7, sup-5, B0523.6, mrpl-11,
ZK643.9, eif-3.D, R08D7.4, spk-1, rheb-1, F40F12.9, fbxb-85, hex-3, cey-4, vps-50, com-1, fbxa-128, Y66D12A.16, such-1, C18D11.3, his-72, Y49E10.36, snr-6, Y39E4B.6, snpc-1.2, Y39E4B.5, Y55F3AM.9, dcap-1, F38A1.8, F53H1.3,
rnp-2, K08D10.13, timm-17B.1, 21ur-9498, tag-322, pdtf-1, T26A8.4, cfim-2, D1046.t1, D1046.6, D1046.11, npp-1, T25B9.8, F54E12.2, ddb-1, M18.6, 21ur-12373, Y41E3.7, mel-46, lsy-13, gln-5, hsp-1, F26D10.23, ttb-1, srbc-58,
Y50D4A.1, C39F7.5, C39F7.7, gmpr-1, fipp-1, taf-10, hil-4, vps-37, memb-2, F25B4.4, hmgs-1, dlst-1, W02F12.11, ZC404.2, mpdu-1, ZK994.7, C50F4.4, nstp-10, F40F9.14, F40F9.15, F55A11.6, F55A11.11, F55A11.10, F55A11.13, W04D2.7,
W04D2.14, bath-36, T06C12.16, mir-2221, pqn-65, dnj-14, glit-1, DL2.1, DL2.2, 21ur-14115, C18B12.4, C18B12.9, C18B12.14, F53H4.6, mbtr-1, wwp-1, Y65B4BR.10, zfr-1, Y34D9A.8, eif-2gamma, Y39G10AR.24, Y39G10AR.26, fbp-1, mage-1, rpn-8,
mrps-6, ZK973.11, C10H11.11, npp-6, ostd-1, tns-1, T19B4.8, T19B4.9, air-2, B0207.6, chn-1, T09B4.2, rbm-5, rde-3, K04F10.3, glh-2, C55B7.11, ipgm-1, prpf-4, ekl-1, T28F4.7, pbrm-1, F55D12.1, T02E1.9, ZK265.10,
npp-2, rad-54.L, snx-3, rsbp-1, F26E4.16, F59C6.15, F59C6.19, kin-3, mrpl-9, T02G6.t1, T02G6.12, W02D9.2, fkb-2, eif-6, pbs-2, dus-2, gid-1, gldi-1, T27A1.1, F47F6.13, F47F6.15, clec-126, gst-7, K05F1.6, F10C1.t1,
T07F8.4, cul-4, K02C4.2, K02C4.8, dab-1, eif-3.G, rnh-2, W01C9.6, chmp-7, gss-1, chch-3, M176.15, dnj-20, gpd-4, vha-9, egg-3, K07C10.2, K07C10.6, saps-1, B0334.12, tars-1, F44E5.14, mex-1, ndua-7, Y54G9A.17,
W03H9.2, Y54G11A.18, W01D2.3, Y46E12BL.9, F30H5.4, Y55B1AR.2, Y82E9BR.t1, M01E10.t1, M01E10.5, R148.4, ral-1, elmd-1, hecw-1, M01F1.4, mrpl-35, sike-1, asd-1, cpg-1, T23F11.7, rpsa-1, rbg-3, B0393.12, nonu-1, pcf-11, linc-2,
T15B12.1, T15B12.t1, C05D2.12, C05D2.13, egg-1, alh-9, cct-6, dnc-2, bcl-7, rotr-1, wht-7, 21ur-11634, rpn-2, C23G10.7, rps-13, nfx-1, C16A3.15, txdc-9, mrps-17, let-711, rfl-1, F11H8.6, epg-4, hmg-4, T20B12.3,
H14A12.3, F44B9.8, K12H4.5, C14B9.t2, C14B9.13, unc-116, R05D3.3, cls-2, vha-14, rpac-19, iff-1, R10E11.10, atx-2, epg-6, Y39A1A.t1, Y39A1A.29, 21ur-9572, arx-3, hut-1, ssl-1, Y43F4B.10, rps-24, rfc-2, tdpo-1, tftc-1,
ppgn-1, Y69A2AR.18, ccdc-12, Y69A2AR.39, vamp-7, Y69A2AR.t2, Y69A2AR.41, eel-1, ivph-3, zip-11, M57.1, dnj-15, tsen-34, W03B1.9, yars-2, 21ur-7586, T19E7.26, T19E7.27, rps-25, plc-4, R05G6.4, oef-1, klp-10, xpo-3, C49H3.3,
C49H3.14, nucl-1, K07H8.14, T26A8.6, trcs-1, mccc-1, prp-18, 21ur-13999, tbc-3, uba-1, rack-1, K04D7.17, mpz-5, dnc-1, lsm-7, klc-1, C10C6.8, C10C6.11, F12F6.8, wdr-46, hsb-1, let-99, puf-3, afmd-2, nkcc-1,
Y105C5B.20, 21ur-5274, 21ur-3645, gtsf-1, atg-9, mtm-9, seip-1, R01B10.7, ets-6, C37C3.9, C16D9.10, C16D9.13, eif-2Bdelta, rmh-2, suds-3, C27H6.5, fubl-1, sqv-4, T04C12.15, atp-5, lmtr-3, tmed-10, C55A6.1, C55A6.10, lhpp-1,
C13C4.11, C13C4.12, tbcb-1, sel-10, aip-1, ddx-17, 21ur-15491, cdt-2, T01C3.2, Y75B12B.16, srh-170, cyb-3, F28F8.7, gyg-2, swsn-1, rpl-8, calf-1, B0250.15, fkb-6, F31D4.2, hrg-11.4, R04A9.t1, C14A11.9, asg-2, glr-6,
pdi-6, C18A11.t2, C18A11.13, F41D9.t3, C25A11.2, C03A3.2, C53C7.t1, C53C7.t2, eor-2, F45B8.9, Y74C9A.6, mtm-10, natc-3, Y48G1C.8, Y48G1A.2, vps-20, eif-4A3, him-19, aps-3, rpl-17, Y48G8AL.17, Y48G8AL.18, haf-6, bre-4, Y73E7A.1,
ubc-3, spe-48, spgt-1, grif-1, etfb-1, F23C8.8, cars-2, Y71F9B.6, Y71F9B.20, Y71F9AL.12, lpd-6, dscc-1, Y54E10A.11, syp-5, W05F2.3, W05F2.6, mis-12, uba-5, cyb-2.2, sls-2.4, R12E2.18, pdp-1, ZK973.8, gcy-28, ain-2,
ptps-1, pdxk-1, dyf-1, Y110A7A.15, 21ur-11275, mat-1, prp-31, pfkb-1.1, C01G8.1, dhs-2, nath-10, cey-3, rmh-1, cey-2, hmg-3, gpaa-1, usp-5, nse-1, ZC308.4, gld-2, ncbp-1, rbx-2, K06A5.3, acdh-3, K06A5.2,
cdc-25.1, mei-2, syp-6, let-607, hrpf-1, F08B6.1, calu-2, dpf-3, W01A8.2, xpa-1, inx-14, spsp-1, dap-1, C26C6.12, chs-1, ego-1, 21ur-14981, lsy-22, F27D4.12, ZK265.11, T19A6.1, lin-28, ran-4, egg-6, DY3.11,
DY3.12, ZK858.6, prom-1, tspo-1, T05F1.2, T24D1.3, algn-10, sys-1, rps-7, T22A3.t1, T22A3.11, B0205.8, B0205.12, cdk-9, hxk-2, F58D5.9, sygl-1, unc-101, K11D2.4, T04D3.t4, C01A2.2, gpi-1, Y54E5A.8, K05C4.4, nol-6,
ceh-83, fbxb-97, C16C4.18, F22E5.17, lido-7, C17F4.2, fbxc-50, W09G10.t2, W09G10.t3, F19B10.10, F19B10.1, R11F4.1, C16A11.10, W06B4.1, try-1, zyg-12, pld-1, F09E5.11, bmy-1, F09E5.18, F09E5.19, pkc-3, F09E5.22, suex-1, F10C1.16,
linc-44, szy-4, T24H7.9, T24H7.6, atg-16.2, T28D9.1, T28D9.11, T28D9.13, R05G9.3, sup-39, mir-1831, 21ur-14704, C15F1.14, cin-4, nos-2, kars-1, rpl-35A, farl-11, F10E7.11, gld-3, npp-21, pgam-5, F18A1.7, B0495.9, B0228.7,
cec-3, T09A5.15, perm-1, ptc-1, ZK675.7, ltd-1, K02C4.7, tdc-1, K01C8.11, ran-3, C26D10.3, puf-5, B0457.14, B0457.17, znfx-1, C01G6.10, sqv-8, Y53C12A.11, ZK892.6, mtcu-2, pas-7, puf-12, ZK945.12, ZK945.13, C09H10.5,
mir-35, mir-36, mir-37, Y62F5A.14, Y62F5A.16, pcs-1, rpn-12, rad-23, 21ur-14685, ldh-1, F13D12.5, F44E5.6, F44E5.7, F44E5.8, F44E5.9, F44E5.10, F43G6.10, F43G6.7, Y6D1A.1, col-85, T21B4.t1, T21B4.18, T21B4.19, F35C5.1, puf-6,
F18A11.6, F08G2.12, F08G2.13, smg-9, tac-1, W01D2.8, Y53F4B.19, arp-1, T19C3.6, fem-2, tag-267, tag-266, fbxa-27, cisd-3.2, sms-3, Y39A3CL.3, Y39A3CL.4, slc-30A9, Y71H2AM.6, F56F11.4, H05C05.1, daf-2, nduf-9, mir-4936, Y53G8AR.6,
Y53G8AR.8, ben-1, ptp-1, mrps-31, pdi-1, rei-1, srpr-1.2, snfc-5, R07E5.17, rps-3A, F56F3.10, F56F3.11, cdh-4, idhg-1, ppat-1, T04A8.17, clp-2, mrpl-16, C27F2.7, srpr-2.1, atp-2, C34E10.10, C34E10.12, rgs-5, arf-1,
F42A10.t1, F42A10.t2, F42A10.11, F42A10.12, abcf-3, F42A10.5, 21ur-14724, esyt-2, F37A4.2, bath-41, egg-2, cwf-19L2, F56C9.3, F56C9.6, fum-1, H14A12.8, K06H7.2, F22B7.t2, fli-1, rpn-6.2, gst-1, T26G10.1, F54C8.7, lrg-1, C07A9.14,
rmd-1, ZK632.9, gpdh-2, T16G12.13, hal-2, spop-1, ttll-4, cts-1, T07C4.3, ymel-1, tat-3, linc-109, W09D6.t1, W09D6.t2, W09D6.10, sls-2.14, sls-2.15, Y48A6C.10, tba-7, T28D6.10, T28D6.13, T28D6.15, Y66D12A.t1, Y66D12A.28, Y66D12A.29,
gex-4, gphr-1, Y75B8A.33, pie-1, Y49E10.21, gldi-8, T03F6.3, mlh-1, garr-1, F56A11.5, denn-4, mksr-2, Y38F2AR.3, Y69A2AR.32, Y54G2A.21, mai-2, nhr-78, W03B1.17, C24D10.4, C24D10.6, C24D10.47, rme-2, T19E7.22, T19E7.25, 21ur-9750,
21ur-13373, B0350.t1, 21ur-5229, B0350.73, zen-4, M03D4.78, puf-11, Y73B6BL.45, lin-45, lip-1, C05B10.17, T05A12.3, T05A12.4, T22D1.5, T22D1.8, klp-18, rps-4, C34D4.4, cap-1, plk-3, F55G1.6, csr-1, frpr-10, arf-5, F57H12.10,
hgrs-1, daf-31, oma-1, rad-54.L2, F38E11.10, F38E11.24, gln-6, F01G10.10, ZK593.13, ZK593.14, cyb-2.1, mogs-1, C08F8.3, znf-207, cbd-1, M04B2.12, M04B2.13, mars-1, mrpl-51, T12G3.6, F11A10.9, dnj-26, C42C1.8, C42C1.9, sec-24.2,
K08E7.t1, K08E7.11, K08E7.12, K08E7.13, Y55D9A.2, Y67H2A.10, rec-8, mex-5, lsm-3, pik-1, aptf-2, 21ur-763, 21ur-2137, 21ur-8107, 21ur-13511, 21ur-10500, Y37A1B.332, Y37A1B.337, lst-4, 21ur-4044, 21ur-8615, 21ur-6862, Y57G11C.1141, Y57G11C.1145, Y57G11C.8,
21ur-2599, 21ur-14718, 21ur-10250, 21ur-9510, 21ur-11836, 21ur-6681, Y41E3.464, ari-1.4, 21ur-11151, 21ur-7096, 21ur-10279, Y7A9D.t2, Y7A9D.62, arf-6, Y116A8C.9, dlat-2, C30H6.9, F33E11.2, C29G2.2, C17E7.4, K09D9.12, F32D1.3, F32D1.7, F54D11.3, cpg-8,
F26G5.1, F08F3.6, rga-3, K09H11.16, F44E7.9, dhs-17, crt-1, Y38A10A.8, Y38A10A.10, rme-1, gon-14, era-1, spig-1, tofu-2, kxd-1, C50E3.11, F26D11.12, oma-2, mom-2, pos-1, vha-18, kvs-3, F44A2.t1, F44A2.10, K06A4.t1,
K06A4.13, rmd-2, K08H10.11, ZK856.11, ZK856.16, ZK856.19, erfa-3, T03F7.8, T03F7.14, C55A6.12, R31.6, gcy-33, F57F5.t1, F57F5.7, srd-4, rad-50, F28C1.14, W04D2.4, rbm-25, scc-3, abcf-1, C34B4.2, acly-2, H37A05.5, F53C11.5,
F40G12.11, vha-13, coh-3, F08H9.2, W06A7.4, W06A7.12, Y75B12B.1, T23F1.t1, T23F1.t2, T23F1.8, T23F1.9, F57A10.4, T10C6.7, F14H3.5, F14H3.6, W08G11.6, gst-44, F36D3.1, usp-50, Y39B6A.t9, Y39B6A.70, chk-2, T26C11.4, meg-3, F54G2.1,
C09B7.8, M02F4.t1, M02F4.t2, M02F4.12, 21ur-15024, C24H10.4, hst-6, rga-8, Y34B4A.15, hsp-3, C14F11.15, C14F11.30, C53B7.8, eef-1A.2, R03G5.8, cdk-11.2, ucr-2.1, nmat-1, C04B4.2, W06D11.3, R04D3.3, meg-1, sym-4, K04C1.5, F31F6.3,
Y48G1C.12, mex-3, puf-10, snpc-3.3, snpc-3.2, Y48G1BM.8, ztf-3, C53D5.5, otub-2, haf-4, deps-1, Y65B4BL.4, Y65B4A.2, hgap-1, herc-1, Y48G8AL.13, K12C11.1, Y71G12B.13, Y71G12B.28, C53H9.2, C53H9.3, tub-2, Y71G12A.5, Y71F9B.9, Y71F9B.24,
arx-7, fog-1, Y44E3A.1, glh-4, unc-108, guk-1, C50F2.2, pbs-4, T20F5.7, H31G24.3, egg-5, tufm-2, exoc-7, T03A1.5, ZK484.9, ZK484.10, T10B11.8, pdi-3, VF15C11L.2, nars-1, nduf-6, C01H6.10, ztf-15, F21C3.t1, F21C3.7,
21ur-12937, gld-1, T23G11.11, T23G11.12, H05L14.2, phaf-1, kin-10, cep-1, ythc-2, F02E9.7, lmd-1, snpc-4, clec-91, F26H9.5, marc-3, mjl-1, swah-1, C36F7.8, C36F7.26, K02A11.5, K02A11.11, K02A11.12, mekk-3, his-67, his-68,
F25D7.7, F25D7.10, maph-1.2, B0511.11, sdha-2, mop-25.3, F49D11.t1, F49D11.t2, F49D11.12, F49D11.13, ztf-6, wbp-4, F56G4.6, ubc-12, rbm-3.2, fbxa-123, attf-6, T04D3.5, T04D3.t2, W04A8.9, dnj-29, ndua-2, F49B2.8, Y105E8A.13, Y105E8A.20,
Y54E5A.5, K05C4.7, rps-26, tmem-107, F39B2.14, F11C3.1, C24H12.2, T07D3.9, W09B6.4, alh-6, fcho-1, F56D12.11, Y51H7BR.t1, Y51H7BR.9, F07E5.5, F54A3.6, Y25C1A.t1, Y25C1A.t2, bath-29, Y49F6C.8, T06D4.1, W09G10.t1, W09G10.9, W10G11.t1, W10G11.t2,
C46E10.9, F54D10.7, F31D5.6, C16A11.3, R05F9.14, snpc-1.4, ulp-2, F33G12.t1, ZK622.4, ZK622.t1, ZK622.8, F09E5.8, F09E5.10, prdx-2, C18A3.12, C18A3.14, tiar-1, lelo-4, tex-2, egc-3, ptp-2, vrk-1, R12C12.5, F40H3.8, F40H3.16,
lgg-1, K10B2.4, dnj-8, exos-8, ceh-38, malt-1, pdl-1, C27H5.9, C27H5.10, pcrg-1, mrpr-1, rpb-4, mtch-1, bath-44, C08B11.11, C08B11.13, F35C11.5, suf-1, cyn-11, T01B7.5, sec-62, ndub-3, ZK1307.8, Y53C12A.t1, Y53C12A.12,
rpb-6, D2089.8, K07C10.t1, K07C10.5, T05B9.1, twk-5, F54D5.2, ZK20.10, kel-1, gpb-1, F44E5.17, anr-2, trpp-5, aqp-12, pqn-87, rsr-2, tag-280, mir-77, ceh-99, ceh-100, Y46G5A.39, alkb-7, F18A11.12, Y54G9A.8, Y54G9A.14,
Y54G9A.15, R06B9.5, F08G2.10, F08G2.14, F08G2.16, nuaf-5, Y54G11A.19, ctl-3, Y54G11A.20, dsb-2, btb-20, pot-2, F57C2.5, spat-1, mog-4, Y54E2A.8, osta-3, Y53F4B.54, gst-27, Y53F4B.48, Y53F4B.58, spsb-1, Y46E12BM.1, mrpl-40, F54C4.4,
T19C3.11, pnpt-1, chin-1, Y82E9BR.14, lelo-2, M01G5.1, ave-1, ppk-2, Y48G9A.11, rbc-2, ndua-8, Y54F10AM.15, H05C05.4, C56G7.t1, C56G7.4, C14B1.2, gldi-5, maph-1.3, 21ur-13952, C28A5.1, ifet-1, asb-1, T23F11.10, gex-5, C38D4.10,
pal-1, hira-1, morc-1, syx-16, R02F2.4, R02F2.7, ucr-1, ddx-15, C05D2.15, C05D2.16, C05D2.17, arle-14, abi-1, lgg-3, hpo-10, hot-4, hmg-1.2, sls-2.5, rpl-6, lpd-7, rpl-9, R13A5.16, ZK783.t1, ZK783.8, apc-2,
dcr-1, rfp-1, R05D3.8, ZK1236.5, F42H10.6, F42H10.14, C13G5.2, C13G5.3, mtss-1, mir-80, K01F9.6, ZK637.6, 21ur-13808, cdc-25.3, R107.5, unc-16, ZK1098.13, C48B4.7, C48B4.11, hlh-11, gcc-2, K11H3.t1, K11H3.t2, K11H3.9, K11H3.11,
K03H1.7, ekl-6, T20G5.9, rde-4, cox-14, cnk-1, chl-1, H04D03.2, ecps-2, D2045.5, Y45F3A.1, orc-4, W09D10.5, smap-1, M142.5, Y48A6C.1, spe-6, Y66D12A.21, sup-1, mif-1, Y75B8A.8, gmn-1, Y75B8A.41, arrd-16, aakg-1,
npp-18, myo-6, cope-1, toca-2, 21ur-12364, K11H12.t1, skr-18, madf-1, npp-20, set-23, F55A8.4, Y48A5A.3, Y76B12C.6, fnip-2, Y69A2AR.36, Y69A2AR.44, Y54G2A.t3, Y54G2A.45, Y54G2A.70, mir-58.1, Y67D8A.6, dyf-3, pdhb-1, Y37E11B.t1, set-9,
psr-1, F29B9.11, K08F11.7, K08F11.6, eor-1, pygo-1, T11F8.2, T11F8.1, 21ur-15555, 21ur-14639, 21ur-7008, puf-7, snpc-3.1, fem-1, tebp-2, Y73B6BL.14, 21ur-14891, Y73B6A.14, 21ur-12996, C17H12.32, C17H12.35, nhr-249, ZK381.63, skr-16, rtw-6,
Y40C5A.16, Y40C5A.17, his-59, his-60, R05G6.5, vdac-1, C06A6.2, C18F3.9, praf-3, nap-1, otub-3, 21ur-14823, elli-1, rpn-7, F49C12.9, F56D5.6, cav-1, T13F2.6, copg-1, R102.4, grl-21, T11G6.5, fic-1, fkb-1, F36H1.13,
M7.15, F01G4.6, his-63, his-64, F22B3.19, gfat-2, mep-1, M04B2.11, ZK792.1, gdh-1, K08E4.2, F11A10.6, B0001.7, sre-18, 21ur-12482, dsb-1, C25G4.3, dpy-26, F07C6.4, rfc-3, memi-2, tbc-9, nyn-1, 21ur-7825, ccar-1,
F02H6.t1, 21ur-2298, 21ur-3160, 21ur-5470, 21ur-15409, F02H6.72, Y57G11C.5, Y57G11C.35, Y57G11C.1140, Y73F8A.1173, spig-12, Y7A9D.t3, 21ur-3939, 21ur-5331, 21ur-9329, Y7A9D.66, Y65A5A.t1, Y65A5A.25, Y51H4A.939, 21ur-1133, T06A10.107, clec-196, Y50D4C.2, angl-1, T22F3.2,
W08A12.2, Y45G5AM.9, F13A2.4, syp-2, cox-16, cpg-4, F29G9.7, K12B6.8, F46E10.3, sna-1, C13F10.6, C13F10.8, gei-6, krr-1, Y97E10C.t1, lbp-4, Y97E10AR.1, C16D9.11, atg-18, ntl-2.2, F36D4.5, his-37, lsy-12, C12D8.25, T21C9.13,
T28B11.7, T28B11.14, T28B11.22, C06H2.7, F55A11.7, F55A11.8, R31.2, dpy-30, ZK863.11, ril-2, C14C10.10, pnn-1, F15B9.t1, F15B9.14, ppcd-1, F25H9.7, nduv-2, F53F4.12, T08G5.11, T08G5.18, vps-39, F14D7.2, rrsr-1, R11H6.2, unc-112,
sdc-3, cyn-7, T10C6.10, F14H3.4, Y39B6A.42, Y39B6A.34, Y43F8C.9, Y43F8C.13, cdkr-3, prmt-1, B0250.7, ipla-3, num-1, Y73B3A.20, Y73B3A.30, F56C3.t1, H39E20.1, F52D2.12, T03G6.5, T03G6.6, immt-1, T14G11.6, kin-29, pccb-1, mans-3,
metl-9, E03E2.t1, T13C5.6, C14F11.14, F14B8.t1, C55B6.1, C55B6.6, F46H5.3, uggt-1, F12D9.t1, F12D9.t5, F12D9.t6, F12D9.13, F12D9.18, B0272.3, F15G9.t1, F15G9.t2, F15G9.8, F15G9.9, W02H3.t1, F46C3.4, ftt-2, F52D10.7, F52D10.9, F52D10.11,
F52D10.12, W03G11.t1, srdf-2.1, F17E5.2, K02A4.t1, K02A4.t2, K02A4.4, K02A4.9, F02C12.3, F02C12.7, C04A11.t1, K11E4.t5, K11E4.t6, K11E4.9, K11E4.10, F28H6.4, F23D12.2, M163.t2, M163.11, M163.14, M163.20, epn-1, T04C10.8, T04C10.9, F31F6.1,
pkhm-2, T10B10.t1, T10B10.t2, T10B10.13, T10B10.14, C02D4.t1, C02D4.10, nipi-3, csb-1, F53H4.4, F22H10.5, F22H10.11, Y50C1A.2, W04C9.4, cus-2, Y18H1A.8, Y18H1A.9, Y18H1A.16, Y95B8A.6, pde-6, madf-6, mrpl-38, gsa-1, Y73E7A.6, adpr-1,
Y71G12B.37, C53H9.4, Y20F4.4, rplp-1, Y37E3.22, Y39G10AR.11, Y23H5B.10, Y23H5B.13, Y23H5A.2, W10C8.8, W10C8.12, rpl-10a, Y71F9AL.9, Y71F9AL.19, Y71F9AL.20, gst-43, copa-1, parp-1, Y71F9AL.1, trap-1, cogc-3, Y71F9AM.7, nobh-1, Y47G6A.14, linc-63,
R12E2.17, suco-1, R12E2.13, ppw-1, hop-1, swsn-2.2, scpl-3, rpl-24, rps-10, D1007.20, 21ur-11631, D1007.22, nrd-1, eaf-1, M04F3.2, enu-3.3, mtm-1, F48C1.13, F48C1.15, tent-5, zipt-11, dhhc-3, oaz-1, T08B2.4, bli-4,
K04F10.1, K06A5.10, D2092.13, rplp-2.1, syp-4, H27M09.5, H27M09.6, H27M09.7, pcbd-1, hrde-4, dcp-66, mans-1, wdr-23, gna-2, F30F8.1, gras-1, smgl-1, jph-1, T22C1.15, mir-8209, mau-2, gla-3, mys-4, tbcd-1, rfgp-1,
K02B12.t1, K02B12.11, idha-1, F43G9.16, cpn-1, syp-3, F39H2.3, gskl-2, C36B1.11, rbpl-1, mef-2, F14B4.t1, mir-2, F16A11.5, F16A11.13, ppfr-1, C17E4.15, aqp-9, K07A1.t1, K07A1.19, C16C2.7, C16C2.8, K10C3.9, K10C3.10, ncs-2
